dendritic spine morphogenesis
Gallus gallus, Gene Ontology annotations

The process in which the anatomical structures of a dendritic spine are generated and organized. A dendritic spine is a protrusion from a dendrite and a specialized subcellular compartment involved in synaptic transmission.

Identifier: GO:0060997
Parent terms: is a neuron projection development; is a neuron projection morphogenesis; is a dendritic spine organization; part of dendrite morphogenesis; part of dendritic spine development
Aspect: biological process
Evidence codes: IBA biological aspect of ancestor; IEA electronic annotation; ISS sequence or structural similarity

Genes annotated directly (6):
- EPHB3 (EPH receptor B3): involved in, IEA; ISS
- A0A8V0X3V8: involved in, IBA
- EPHB1 (EPH receptor B1): involved in, IEA; ISS
- EPHB2 (EPH receptor B2): involved in, ISS
- CDC42 (cell division cycle 42): involved in, ISS; IEA
- ZNF365 (zinc finger protein 365): involved in, IEA
